GO term: delayed rectifier potassium channel activity
Species: Caenorhabditis elegans
Database: Gene Ontology annotations
Description: Enables the transmembrane transfer of a potassium ion by a delayed rectifying voltage-gated channel. A delayed rectifying current-voltage relation is one where channel activation kinetics are time-dependent, and inactivation is slow.
Identifier: GO:0005251
Parent terms: is a voltage-gated potassium channel activity
Aspect: molecular function
Evidence codes: IBA biological aspect of ancestor; IDA direct assay

Genes annotated directly (5):
- shw-3 (BTB domain-containing protein): enables, IBA
- shw-1 (BTB domain-containing protein): enables, IBA
- shk-1 (Potassium voltage-gated channel protein shk-1): enables, IDA PMID:16899454; IBA
- egl-36 (Potassium voltage-gated channel protein egl-36): enables, IBA
- unc-36 (Voltage-dependent calcium channel unc-36): enables, IDA PMID:9247272
